Organism: Schizosaccharomyces pombe
Source: PomBase single-locus phenotype annotations

Genes whose perturbation gives this phenotype (1):
- cdc10 (DNA-binding transcription factor, MBF transcription factor complex subunit Cdc10): cdc10-S720A,S732A (amino_acid_mutation, Not assayed or wild type, Co-immunoprecipitation experiment) PMID:24006488; cdc10-C4 (partial_amino_acid_deletion, Chromatin immunoprecipitation experiment) PMID:24006488

Phenotype: increased chromatin binding during cellular response to methyl methanesulfonate
A molecular function phenotype in which occurrence of chromatin binding by a gene product (usually a protein) in a mutant is increased during a cellular response to methyl methanesulfonate. The affected gene product may be encoded by the mutated gene, or by a different gene, and may normally bind DNA, protein, or both in chromatin.
Identifier: FYPO:0002981
Synonyms: increased chromatin binding during cellular response to methyl methanesulphonate; increased chromatin binding during cellular response to MMS
Parent terms: is a increased chromatin binding
